Choroid plexus papilloma
Homo sapiens, Enrichr library Rare Diseases AutoRIF ARCHS4 Predictions

Set type: genes associated with a disease
Resource: https://amp.pharm.mssm.edu/geneshot/

Genes (200):
ABCC1, ABCD1, ABR, ACIN1, ACTN4, ADIPOR2, AGPAT3, AKT1, ANAPC2, ANKRD52, ANXA11, AP1B1, AP3D1, APH1A, APLP2, ARAP1, ARHGEF10L, ARHGEF11, ARHGEF2, ATP1A1, ATRN, ATXN2L, ATXN7L3, B4GALT5, BAG6,
BCL3, BLTP2, CANT1, CAPNS1, CCAR2, CDC42BPB, CEBPB, CENPB, CERS2, CHMP4B, CHPF2, CIC, CLCN7, CLPTM1, CLUH, CMTR1, CTSZ, CYFIP1, DLST, DNAJC5, DNM2, DOT1L, EHBP1L1, EHD1, EIF4G1,
ELF4, ERF, ERGIC1, ESRRA, FAM120A, FBRS, FCGRT, FLII, FOSL2, FURIN, GAA, GAK, GANAB, GLUD1, GLYR1, GNB1, GNB2, GNS, GPR107, GRAMD1A, GRINA, GRN, HDLBP, HELZ2, HIRA,
HNRNPUL1, HNRNPUL2, HTT, ICAM1, IER3, IGF2R, IL13RA1, INF2, INPPL1, INTS1, ISY1-RAB43, KDM5C, KHNYN, KIAA2013, LAMP1, LASP1, LRP10, MAFG, MAN2B1, MAPKAPK2, MGAT1, MGAT4B, MINK1, MOGS, MYH9,
MYO9B, NACC1, NAGLU, NCOR2, NDST1, NEURL4, NFE2L1, NFKB2, NOMO1, NOMO2, NOP9, NUCB1, OGFR, P4HB, PACSIN2, PBX2, PCNX3, PDXK, PFKFB3, PHRF1, PICALM, PLCB3, PLEKHM2, PLXNB2, PNPLA6,
PPARD, PPP1R12C, PPP1R9B, PPP6R1, PPP6R2, PRKCSH, PRRC2A, PSAP, RAB35, RAB5C, RALGDS, RAPGEF1, REXO1, RNF19B, RRBP1, RUSF1, RXRA, SBF1, SBNO2, SCAF1, SDF4, SEC16A, SEC61A1, SELENOP, SEPTIN9,
SIRPA, SLC12A4, SLC38A10, SLC39A7, SLC4A2, SMG5, SNX33, SPSB1, SQOR, SRC, SRRM2, SUPT6H, SURF4, SZRD1, TAOK2, TBC1D2B, TBC1D9B, TFE3, TGOLN2, TICAM1, TJP2, TLN1, TM9SF4, TMBIM1, TMEM127,
TMEM259, TMEM63B, TNIP1, TNS3, TOM1, TPCN1, TRAPPC10, TRIM25, TRIP10, TRIP12, U2AF2, UBE2Z, UBR4, UNC93B1, UPF1, USF2, USP12, USP19, WDR1, WDR81, WDTC1, ZC3H12A, ZC3H7B, ZDHHC5, ZSWIM8
